# colon muscularis mucosa

Organism: Mus musculus
Source: Alliance of Genome Resources curated wild-type expression
Aspect: anatomical structure

Genes expressed here (2):
- Adamts15 (ADAM metallopeptidase with thrombospondin type 1 motif 15): (TS28, immunohistochemistry) PMID:24220035
- Qsox1 (quiescin Q6 sulfhydryl oxidase 1): (TS27, immunohistochemistry) PMID:18034316; (TS24, immunohistochemistry) PMID:18034316

Identifier: EMAPA:27399
Parent terms: part of colon mucosa
